Organism: Homo sapiens
Source: miEAA, miRTarBase mature

microRNAs (5):
hsa-miR-1229-3p, hsa-miR-124-3p, hsa-miR-192-5p, hsa-miR-215-5p, hsa-miR-27b-3p

microRNA set: EML1
